Organism: Homo sapiens
Source: Probes & Drugs

Targets (5):
- ATR (ATR checkpoint kinase): biochemical pActivity 4.94
- AURKB (aurora kinase B): biochemical pActivity 4.35
- MTOR (mechanistic target of rapamycin kinase): cellular pActivity 9.4
- PIK3CA (phosphatidylinositol-4,5-bisphosphate 3-kinase catalytic subunit alpha): biochemical pActivity 7.39
- PIK3CG (phosphatidylinositol-4,5-bisphosphate 3-kinase catalytic subunit gamma): biochemical pActivity 6.3

Compound: PD084639
